microRNA set: negative regulation of Golgi to plasma membrane protein transport (GO:0042997)
Species: Homo sapiens
Database: miEAA, GO Annotations indirect mature

microRNAs (34):
- hsa-miR-1180-3p
- hsa-miR-1233-5p
- hsa-miR-140-5p
- hsa-miR-1908-5p
- hsa-miR-24-3p
- hsa-miR-25-3p
- hsa-miR-3148
- hsa-miR-3151-5p
- hsa-miR-3180
- hsa-miR-3180-3p
- hsa-miR-3194-5p
- hsa-miR-3196
- hsa-miR-4258
- hsa-miR-4505
- hsa-miR-4707-3p
- hsa-miR-4747-3p
- hsa-miR-541-3p
- hsa-miR-5787
- hsa-miR-6511b-5p
- hsa-miR-654-5p
- hsa-miR-663a
- hsa-miR-671-5p
- hsa-miR-6768-3p
- hsa-miR-6769a-5p
- hsa-miR-6769b-5p
- hsa-miR-6787-5p
- hsa-miR-6811-5p
- hsa-miR-6816-5p
- hsa-miR-7113-5p
- hsa-miR-873-5p
- hsa-miR-92a-2-5p
- hsa-miR-92a-3p
- hsa-miR-92b-5p
- hsa-miR-9500
